GO term: nuclear cyclin-dependent protein kinase holoenzyme complex
Species: Gallus gallus
Database: Gene Ontology annotations
Description: Cyclin-dependent protein kinase (CDK) complex found in the nucleus.
Identifier: GO:0019908
Parent terms: is a cyclin-dependent protein kinase holoenzyme complex; is a nuclear protein-containing complex
Child terms with annotated genes: transcription factor TFIIH holo complex (9); cyclin/CDK positive transcription elongation factor complex (8); CKM complex (4)
Aspect: cellular component
Evidence codes: IEA electronic annotation

Genes annotated directly (2):
- BCCIP (BRCA2 and CDKN1A interacting protein): part of, IEA
- CDK13 (cyclin dependent kinase 13): part of, IEA

Further genes annotated to more specific terms (20):
- A0A8V0X772
- CCNC (cyclin C)
- CCNH (cyclin H)
- CCNK (cyclin K)
- CCNT1 (cyclin T1)
- CCNT2 (cyclin T2)
- CDK12 (cyclin dependent kinase 12)
- CDK19 (cyclin dependent kinase 19)
- CDK7 (cyclin dependent kinase 7)
- CDK8 (cyclin dependent kinase 8)
- CDK9 (cyclin dependent kinase 9)
- ERCC3 (ERCC excision repair 3, TFIIH core complex helicase subunit)
- GTF2H1 (general transcription factor IIH subunit 1)
- GTF2H2 (general transcription factor IIH subunit 2)
- GTF2H3 (general transcription factor IIH subunit 3)
- GTF2H5 (general transcription factor IIH subunit 5)
- MED12 (mediator complex subunit 12)
- MNAT1 (MNAT1, CDK activating kinase assembly factor)
- RB1 (RB transcriptional corepressor 1)
- SNW1 (SNW domain containing 1)
